rno-miR-107-5p
Rattus norvegicus, miRDB v6.0

Method: targets predicted by MirTarget, scored from 50 to 100; a score above 80 is most likely real

Predicted targets, score 80 to 90 (45):
Abcb10, Afap1, Afg1l, Ankrd6, Ash1l, Ccdc125, Cemip2, Cfap206, Dip2a, Dolk, Dpys, Dtx3l, Efhc2, Eid3, F2r, Fam174a, Galnt13, Grk3, Hadh, Htt, Jpt1, Lipa, Nt5e, Oxld1, Padi2,
Pamr1, Pitpnm2, Plcxd2, Ptp4a1, Rnf152, Robo2, Sema5a, Slit2, Sofu1, Son, Steap2, Tada2b, Tigd5, Tmx2, Tssk1b, Tstd2, Vezf1, Wbp1l, Wdfy2, Zbtb5

Predicted targets, score 90 to 100 (24):
Tfcp2l1, Mab21l2, B3galt2, Gria4, Vps29, Naa30, Trak1, Rgl1, Cyld, Ppm1l, Spcs2, Igf2r, Ngef, Akap10, Lurap1l, Rcn1, Prex2, Fam98a, Prkci, Scn7a, Cdh11, Slc8a1, Mbnl2, Wsb1
